Gene list: MP_ANASTOMOSIS_BETWEEN_INTERNAL_CAROTID_ARTERY_AND_BASILAR_ARTERY
Species: Mus musculus
Database: MSigDB 2026.2.Mm, Mammalian Phenotype Ontology
Description: any anomalous cross-connection between the basilar artery and the internal carotid artery
Exact source: MP:0014000

Members (6):
Rala Rpgrip1l B9d2 Setd5 Pth1r Crim1
